Organism: Homo sapiens
Source: Probes & Drugs

Targets (5):
- ROCK1 (Rho associated coiled-coil containing protein kinase 1): biochemical pActivity 7.25
- PRKACA (protein kinase cAMP-activated catalytic subunit alpha): biochemical pActivity 5.4
- ROCK2 (Rho associated coiled-coil containing protein kinase 2): biochemical pActivity 8.52
- CDC42BPA (CDC42 binding protein kinase alpha): biochemical pActivity 5.92
- AKT1 (AKT serine/threonine kinase 1): biochemical pActivity 5.12

Compound: SR-3677
